Gene set: response to glucagon
Species: Homo sapiens
Database: Harmonizome dataset GO Biological Process Annotations 2015
Description: Any process that results in a change in state or activity of a cell or an organism (in terms of movement, secretion, enzyme production, gene expression, etc.) as a result of a glucagon stimulus. (Gene Ontology, GO_0033762)
Link: http://amigo.geneontology.org/amigo/term/GO:0033762
Set type: biological process

Genes (48):
- ADCY3 (adenylate cyclase 3)
- PFKFB1 (6-phosphofructo-2-kinase/fructose-2,6-biphosphatase 1)
- ASS1 (argininosuccinate synthase 1)
- GNG8 (G protein subunit gamma 8)
- ADCY6 (adenylate cyclase 6)
- CDO1 (cysteine dioxygenase type 1)
- GNB3 (G protein subunit beta 3)
- GNG3 (G protein subunit gamma 3)
- CPS1 (carbamoyl-phosphate synthase 1)
- ADCY5 (adenylate cyclase 5)
- GNG12 (G protein subunit gamma 12)
- RPS6KB1 (ribosomal protein S6 kinase B1)
- ADCY7 (adenylate cyclase 7)
- ADCY4 (adenylate cyclase 4)
- PRKAR2A (protein kinase cAMP-dependent type II regulatory subunit alpha)
- PRKACG (protein kinase cAMP-activated catalytic subunit gamma)
- STK11 (serine/threonine kinase 11)
- GNG5 (G protein subunit gamma 5)
- PRKAR2B (protein kinase cAMP-dependent type II regulatory subunit beta)
- QDPR (quinoid dihydropteridine reductase)
- GNB1 (G protein subunit beta 1)
- PRKAR1B (protein kinase cAMP-dependent type I regulatory subunit beta)
- PRKAR1A (protein kinase cAMP-dependent type I regulatory subunit alpha)
- CRY1 (cryptochrome circadian regulator 1)
- GLP2R (glucagon like peptide 2 receptor)
- CCNA2 (cyclin A2)
- GCG (glucagon)
- GNB2 (G protein subunit beta 2)
- GNG7 (G protein subunit gamma 7)
- GNG4 (G protein subunit gamma 4)
- GNB4 (G protein subunit beta 4)
- ADCY8 (adenylate cyclase 8)
- GNG13 (G protein subunit gamma 13)
- GLP1R (glucagon like peptide 1 receptor)
- GNG10 (G protein subunit gamma 10)
- GNG11 (G protein subunit gamma 11)
- GNG2 (G protein subunit gamma 2)
- CREB1 (cAMP responsive element binding protein 1)
- AQP2 (aquaporin 2)
- SREBF1 (sterol regulatory element binding transcription factor 1)
- ARG1 (arginase 1)
- ADCY9 (adenylate cyclase 9)
- ADCY1 (adenylate cyclase 1)
- PRKACB (protein kinase cAMP-activated catalytic subunit beta)
- CYC1 (cytochrome c1)
- ADCY2 (adenylate cyclase 2)
- PRKACA (protein kinase cAMP-activated catalytic subunit alpha)
- GCGR (glucagon receptor)
